# UGUGACA

Organism: Mus musculus
Source: miEAA, miRBase Seed family mature

microRNAs (1):
- mmu-miR-3100-3p
